# apex of cecum

Organism: Mus musculus
Source: Alliance of Genome Resources curated wild-type expression
Aspect: anatomical structure

Genes expressed here (477):
- Abcb1a (ATP-binding cassette, sub-family B member 1A): (TS28, RT-PCR)
- Abcg1: (TS28, RT-PCR)
- Abi1: (TS28, RT-PCR)
- Ace: (TS28, RT-PCR)
- Ache: (TS28, RT-PCR)
- Acta1: (TS28, RT-PCR)
- Ada: (TS28, RT-PCR)
- Adcy4: (TS28, RT-PCR)
- Adcy5: (TS28, RT-PCR)
- Adk: (TS28, RT-PCR)
- Adora1: (TS28, RT-PCR)
- Adora2a (adenosine A2a receptor): (TS28, RT-PCR)
- Adora2b: (TS28, RT-PCR)
- Ager: (TS28, RT-PCR)
- Ak2: (TS28, RT-PCR)
- Akt1: (TS28, RT-PCR)
- Alas2: (TS28, RT-PCR)
- Anxa5: (TS28, RT-PCR)
- Apc (APC, WNT signaling pathway regulator): (TS28, RT-PCR)
- Apoe: (TS28, RT-PCR)
- Aqp4: (TS28, RT-PCR)
- Arg1: (TS28, RT-PCR)
- Atf3: (TS28, RT-PCR)
- Atp6v0d1: (TS28, RT-PCR)
- Aurkb: (TS28, RT-PCR)
- Azgp1: (TS28, RT-PCR)
- Bad: (TS28, RT-PCR)
- Bag1: (TS28, RT-PCR)
- Bak1: (TS28, RT-PCR)
- Bax: (TS28, RT-PCR)
- Bcar1: (TS28, RT-PCR)
- Bcl2: (TS28, RT-PCR)
- Bcl2l1: (TS28, RT-PCR)
- Bcl2l2: (TS28, RT-PCR)
- Bcl6: (TS28, RT-PCR)
- Bid: (TS28, RT-PCR)
- Bmp8a: (TS28, RT-PCR)
- Braf: (TS28, RT-PCR)
- Brca1: (TS28, RT-PCR)
- Brca2: (TS28, RT-PCR)
- Btnl2: (TS28, RT-PCR) PMID:10803852
- Cacnb3: (TS28, RT-PCR)
- Calb1: (TS28, RT-PCR)
- Calb2 (calbindin 2): (TS28, RT-PCR)
- Camk2a: (TS28, RT-PCR)
- Camk2b: (TS28, RT-PCR)
- Camk4: (TS28, RT-PCR)
- Casp2: (TS28, RT-PCR)
- Cck: (TS28, RT-PCR)
- Ccl9: (TS28, RT-PCR)
- Ccna2: (TS28, RT-PCR)
- Ccnb1: (TS28, RT-PCR)
- Ccnd1: (TS28, RT-PCR)
- Ccnd2: (TS28, RT-PCR)
- Ccndbp1: (TS28, RT-PCR)
- Ccng1: (TS28, RT-PCR)
- Ccr2: (TS28, RT-PCR)
- Ccr5: (TS28, RT-PCR)
- Cd14: (TS28, RT-PCR)
- Cd2: (TS28, RT-PCR)
- Cd22: (TS28, RT-PCR)
- Cd247: (TS28, RT-PCR)
- Cd27 (CD27 antigen): (TS28, RT-PCR)
- Cd38: (TS28, RT-PCR)
- Cd4 (CD4 antigen): (TS28, RT-PCR)
- Cd40: (TS28, RT-PCR)
- Cd44: (TS28, RT-PCR)
- Cd47: (TS28, RT-PCR)
- Cd53 (CD53 antigen): (TS28, RT-PCR)
- Cd55: (TS28, RT-PCR)
- Cd7: (TS28, RT-PCR)
- Cd79b: (TS28, RT-PCR)
- Cd8a: (TS28, RT-PCR)
- Cd8b1: (TS28, RT-PCR)
- Cdc42: (TS28, RT-PCR)
- Cdh1: (TS28, RT-PCR)
- Cdk5: (TS28, RT-PCR)
- Cdx1: (TS28, RT-PCR)
- Cdx2: (TS28, RT-PCR)
- Cebpz: (TS28, RT-PCR)
- Cep250 (centrosomal protein 250): (TS28, RT-PCR)
- Cfi: (TS28, RT-PCR)
- Cftr: (TS28, RT-PCR)
- Chga: (TS28, RT-PCR)
- Chgb: (TS28, RT-PCR)
- Chuk: (TS28, RT-PCR)
- Cidec: (TS28, RT-PCR)
- Clgn: (TS28, RT-PCR)
- Cnbp: (TS28, RT-PCR)
- Cnr1: (TS28, RT-PCR)
- Cnr2: (TS28, RT-PCR)
- Col4a1: (TS28, RT-PCR)
- Cox4i1: (TS28, RT-PCR)
- Cp: (TS28, RT-PCR)
- Cr1l: (TS28, RT-PCR)
- Crip1: (TS28, RT-PCR)
- Csnk2a1: (TS28, RT-PCR)
- Ctcf: (TS28, RT-PCR)
- Ctnnb1: (TS28, RT-PCR)
- Cxcl12: (TS28, RT-PCR)
- Cybb: (TS28, RT-PCR)
- Cyp7b1: (TS28, RT-PCR)
- Dad1: (TS28, RT-PCR)
- Dag1: (TS28, RT-PCR)
- Ddx3x: (TS28, RT-PCR)
- Dgcr2: (TS28, RT-PCR)
- Dhh: (TS28, RT-PCR)
- Dio1: (TS28, RT-PCR)
- Dnajc2 (DnaJ heat shock protein family (Hsp40) member C2): (TS28, RT-PCR)
- Dnajc3: (TS28, RT-PCR)
- Drd1: (TS28, RT-PCR)
- Drd2: (TS28, RT-PCR)
- Drd3: (TS28, RT-PCR)
- Drd4: (TS28, RT-PCR)
- Drp2: (TS28, RT-PCR)
- Dsc2: (TS28, RT-PCR)
- Dvl2 (dishevelled segment polarity protein 2): (TS28, RT-PCR)
- Dvl3: (TS28, RT-PCR)
- Edn1 (endothelin 1): (TS28, RT-PCR)
- Eef1a1: (TS28, RT-PCR)
- Eef1a2: (TS28, RT-PCR)
- Efs: (TS28, RT-PCR)
- Egf: (TS28, RT-PCR)
- Ei24: (TS28, RT-PCR)
- Elavl2: (TS28, RT-PCR)
- En2: (TS28, RT-PCR)
- Eno2 (enolase 2, gamma neuronal): (TS28, RT-PCR)
- Eno3: (TS28, RT-PCR)
- Ephb4: (TS28, RT-PCR)
- Erbb2: (TS28, RT-PCR)
- Erbb3: (TS28, RT-PCR)
- Esr1: (TS28, RT-PCR)
- Ezh2: (TS28, RT-PCR)
- Ezr: (TS28, RT-PCR)
- F7: (TS28, RT-PCR)
- F8: (TS28, RT-PCR)
- Fabp2: (TS28, RT-PCR)
- Fabp3: (TS28, RT-PCR)
- Fabp6: (TS28, RT-PCR)
- Fadd: (TS28, RT-PCR)
- Faf1: (TS28, RT-PCR)
- Fas: (TS28, RT-PCR)
- Fasl: (TS28, RT-PCR)
- Fbp2: (TS28, RT-PCR)
- Fgd1: (TS28, RT-PCR)
- Fgf9: (TS28, RT-PCR)
- Fgfr1: (TS28, RT-PCR)
- Fkbp5: (TS28, RT-PCR)
- Flot2: (TS28, RT-PCR)
- Flt1 (FMS-like tyrosine kinase 1): (TS28, RT-PCR)
- Fnta: (TS28, RT-PCR)
- Fos: (TS28, RT-PCR)
- Fpgs: (TS28, RT-PCR)
- Fras1: (TS28, RT-PCR) PMID:17462874
- Frem1: (TS28, RT-PCR) PMID:17462874
- Frem2: (TS28, RT-PCR) PMID:17462874
- Frk: (TS28, RT-PCR)
- Gad1: (TS28, RT-PCR)
- Gad2: (TS28, RT-PCR)
- Gal: (TS28, RT-PCR)
- Gas1: (TS28, RT-PCR)
- Gcdh: (TS28, RT-PCR)
- Gcg: (TS28, RT-PCR)
- Gck: (TS28, RT-PCR)
- Gcsam: (TS28, RT-PCR)
- Gdnf: (TS28, RT-PCR)
- Ghr: (TS28, RT-PCR)
- Ghrh: (TS28, RT-PCR)
- Gla: (TS28, RT-PCR)
- Glrp1: (TS28, RT-PCR)
- Gnb1: (TS28, RT-PCR)
- Gpr19: (TS28, RT-PCR)
- Gpr65: (TS28, RT-PCR)
- Gpr83: (TS28, RT-PCR)
- Grb2 (growth factor receptor bound protein 2): (TS28, RT-PCR)
- Gria1: (TS28, RT-PCR)
- Gria2: (TS28, RT-PCR)
- Grid1: (TS28, RT-PCR)
- Grin2b: (TS28, RT-PCR)
- Gsdmc: (TS28, northern) PMID:17350798
- Gsdmc2: (TS28, northern) PMID:17350798
- Gsdmc3: (TS28, northern) PMID:17350798
- Gsdmc4: (TS28, northern) PMID:17350798
- Gsdmd: (TS28, northern) PMID:17350798
- Gsdme: (TS28, RT-PCR)
- Gstt2: (TS28, RT-PCR)
- H2-D1: (TS28, RT-PCR)
- H2-DMa: (TS28, RT-PCR)
- H2-DMb1: (TS28, RT-PCR)
- Hadh (hydroxyacyl-Coenzyme A dehydrogenase): (TS28, RT-PCR)
- Hars1: (TS28, RT-PCR)
- Hccs: (TS28, RT-PCR)
- Hgf: (TS28, RT-PCR)
- Hnf4a: (TS28, RT-PCR)
- Hoxa10: (TS28, RT-PCR)
- Hoxa13 (homeobox A13): (TS28, RT-PCR)
- Hoxa2: (TS28, RT-PCR)
- Hoxa3: (TS28, RT-PCR)
- Hoxa5: (TS28, RT-PCR)
- Hoxa6: (TS28, RT-PCR)
- Hoxa7: (TS28, RT-PCR)
- Hoxb5: (TS28, RT-PCR)
- Hoxb6: (TS28, RT-PCR)
- Hoxb9 (homeobox B9): (TS28, RT-PCR)
- Hoxc10: (TS28, RT-PCR)
- Hoxc6: (TS28, RT-PCR)
- Hoxc8 (homeobox C8): (TS28, RT-PCR)
- Hoxc9: (TS28, RT-PCR)
- Hoxd3: (TS28, RT-PCR)
- Hoxd4 (homeobox D4): (TS28, RT-PCR)
- Hoxd9: (TS28, RT-PCR)
- Hspa1l: (TS28, RT-PCR)
- Hspa4l: (TS28, RT-PCR)
- Hspa5: (TS28, RT-PCR)
- Hspb1: (TS28, RT-PCR)
- Hspg2: (TS28, RT-PCR)
- Hsph1 (heat shock 105kDa/110kDa protein 1): (TS28, RT-PCR)
- Htr1b: (TS28, RT-PCR)
- Htr1d (5-hydroxytryptamine (serotonin) receptor 1D): (TS28, RT-PCR)
- Htr1f: (TS28, RT-PCR)
- Htr2a: (TS28, RT-PCR)
- Htr2b: (TS28, RT-PCR)
- Htr2c: (TS28, RT-PCR)
- Htr3a: (TS28, RT-PCR)
- Htr7: (TS28, RT-PCR)
- Id1 (inhibitor of DNA binding 1, HLH protein): (TS28, RT-PCR)
- Idh2: (TS28, RT-PCR)
- Igf1r: (TS28, RT-PCR)
- Igf2: (TS28, RT-PCR)
- Igf2r: (TS28, RT-PCR)
- Igfbp7: (TS28, RT-PCR)
- Igh-8: (TS28, RT-PCR)
- Igh-V7183: (TS28, RT-PCR)
- Igkc: (TS28, RT-PCR)
- Ihh: (TS28, RT-PCR)
- Il2rg: (TS28, RT-PCR)
- Ilk: (TS28, RT-PCR)
- Irf9: (TS28, RT-PCR)
- Irgm1: (TS28, RT-PCR)
- Irs1: (TS28, RT-PCR)
- Itga2: (TS28, RT-PCR)
- Itga3: (TS28, RT-PCR)
- Itga4: (TS28, RT-PCR)
- Itga5: (TS28, RT-PCR)
- Itga6 (integrin alpha 6): (TS28, RT-PCR)
- Itga7: (TS28, RT-PCR)
- Itgb1: (TS28, RT-PCR)
- Itgb2: (TS28, RT-PCR)
- Itgb4: (TS28, RT-PCR)
- Itgb5: (TS28, RT-PCR)
- Jak1: (TS28, RT-PCR)
- Jak2: (TS28, RT-PCR)
- Jak3: (TS28, RT-PCR)
- Jun: (TS28, RT-PCR)
- Jund: (TS28, RT-PCR)
- Jup: (TS28, RT-PCR)
- Kcnab2: (TS28, RT-PCR)
- Kcnh1: (TS28, RT-PCR)
- Kcnj12: (TS28, RT-PCR)
- Kcnj2: (TS28, RT-PCR)
- Kcnj3: (TS28, RT-PCR)
- Kcnj5: (TS28, RT-PCR)
- Kcnj6: (TS28, RT-PCR)
- Kcnj9: (TS28, RT-PCR)
- Kcnma1: (TS28, RT-PCR)
- Kdr: (TS28, RT-PCR)
- Klf3 (Kruppel-like transcription factor 3 (basic)): (TS28, RT-PCR)
- Klk1b4: (TS28, RT-PCR)
- Kpna1: (TS28, RT-PCR)
- Kpna2: (TS28, RT-PCR)
- Kras: (TS28, RT-PCR)
- Lamb3: (TS28, RT-PCR)
- Laptm4a: (TS28, RT-PCR)
- Laptm5: (TS28, RT-PCR)
- Lep: (TS28, RT-PCR)
- Lepr: (TS28, RT-PCR)
- Lgals3bp: (TS28, RT-PCR)
- Lhb: (TS28, RT-PCR)
- Limk1: (TS28, RT-PCR)
- Lmnb1: (TS28, RT-PCR)
- Lpar1 (lysophosphatidic acid receptor 1): (TS28, RT-PCR)
- Ltbr: (TS28, RT-PCR)
- Lyn: (TS28, RT-PCR)
- Mag: (TS28, RT-PCR)
- Map2k6: (TS28, RT-PCR)
- Map3k1: (TS28, RT-PCR)
- Map4k2: (TS28, RT-PCR)
- Mapk1: (TS28, RT-PCR)
- Mapk3: (TS28, RT-PCR)
- Mapre1: (TS28, RT-PCR)
- Mcl1: (TS28, RT-PCR)
- Mcm7 (minichromosome maintenance complex component 7): (TS28, RT-PCR)
- Mdm2: (TS28, RT-PCR)
- Mea1: (TS28, RT-PCR)
- Mitf: (TS28, RT-PCR)
- Mme: (TS28, RT-PCR)
- Mmp7 (matrix metallopeptidase 7): (TS28, RT-PCR)
- Mnat1: (TS28, RT-PCR)
- Mns1: (TS28, RT-PCR)
- Ms4a1: (TS28, RT-PCR)
- Msr1: (TS28, RT-PCR)
- mt-Nd3: (TS28, RT-PCR)
- Mtcp1: (TS28, RT-PCR)
- Mtnr1a: (TS28, RT-PCR)
- Myh11: (TS28, RT-PCR)
- Myl4: (TS28, RT-PCR)
- Myl6: (TS28, RT-PCR)
- Nefh: (TS28, RT-PCR)
- Nefl: (TS28, RT-PCR)
- Nf1: (TS28, RT-PCR)
- Ngf (nerve growth factor): (TS28, RT-PCR)
- Nid1: (TS28, RT-PCR)
- Nos1: (TS28, RT-PCR)
- Nos2: (TS28, RT-PCR)
- Nos3: (TS28, RT-PCR)
- Notch1: (TS28, RT-PCR)
- Notch2: (TS28, RT-PCR)
- Notch3: (TS28, RT-PCR)
- Notch4: (TS28, RT-PCR)
- Nr2c2: (TS28, RT-PCR)
- Nt5e: (TS28, RT-PCR)
- Ntan1: (TS28, RT-PCR)
- Oaz1: (TS28, RT-PCR)
- Ocln: (TS28, RT-PCR)
- Omp: (TS28, RT-PCR)
- Opn1sw: (TS28, RT-PCR)
- Oprd1: (TS28, RT-PCR)
- Oprk1: (TS28, RT-PCR)
- Oprl1: (TS28, RT-PCR)
- P2ry1: (TS28, RT-PCR)
- Pafah1b2 (platelet-activating factor acetylhydrolase, isoform 1b, subunit 2): (TS28, RT-PCR)
- Pafah1b3: (TS28, RT-PCR)
- Pde1c: (TS28, RT-PCR)
- Pdgfa: (TS28, RT-PCR)
- Pdia3: (TS28, RT-PCR)
- Pdx1: (TS28, RT-PCR)
- Penk: (TS28, RT-PCR)
- Pepd: (TS28, RT-PCR)
- Pkia: (TS28, RT-PCR)
- Pkib: (TS28, RT-PCR)
- Pla2g2c: (TS28, RT-PCR)
- Plcb1: (TS28, RT-PCR)
- Plcg1: (TS28, RT-PCR)
- Plk4: (TS28, RT-PCR)
- Pml: (TS28, RT-PCR)
- Pnoc (prepronociceptin): (TS28, RT-PCR)
- Pon1: (TS28, RT-PCR)
- Pon2: (TS28, RT-PCR)
- Pon3: (TS28, RT-PCR)
- Pou2af1: (TS28, RT-PCR)
- Ppm1g: (TS28, RT-PCR)
- Ppox: (TS28, RT-PCR)
- Prap1: (TS28, RT-PCR)
- Prdx2: (TS28, RT-PCR)
- Prdx3: (TS28, RT-PCR)
- Prkaca: (TS28, RT-PCR)
- Prkacb: (TS28, RT-PCR)
- Prkar1b: (TS28, RT-PCR)
- Prkar2a: (TS28, RT-PCR)
- Prkca: (TS28, RT-PCR)
- Prkcd (protein kinase C, delta): (TS28, RT-PCR)
- Prkcg (protein kinase C, gamma): (TS28, RT-PCR)
- Prkch: (TS28, RT-PCR)
- Prkcq: (TS28, RT-PCR)
- Prkcz: (TS28, RT-PCR)
- Prkd1: (TS28, RT-PCR)
- Prlr: (TS28, RT-PCR)
- Psap: (TS28, RT-PCR)
- Psen1: (TS28, RT-PCR)
- Psmc1 (protease (prosome, macropain) 26S subunit, ATPase 1): (TS28, RT-PCR)
- Ptgdr: (TS28, RT-PCR)
- Ptger1: (TS28, RT-PCR)
- Ptger2: (TS28, RT-PCR)
- Ptger3: (TS28, RT-PCR)
- Ptgir: (TS28, RT-PCR)
- Ptk2: (TS28, RT-PCR)
- Ptn: (TS28, RT-PCR)
- Ptpn11: (TS28, RT-PCR)
- Ptpn18: (TS28, RT-PCR)
- Pvalb: (TS28, RT-PCR)
- Rad21: (TS28, RT-PCR)
- Rara: (TS28, RT-PCR)
- Rarg: (TS28, RT-PCR)
- Ret: (TS28, RT-PCR)
- Rgl2 (ral guanine nucleotide dissociation stimulator-like 2): (TS28, RT-PCR)
- Rhod: (TS28, RT-PCR)
- Rida: (TS28, RT-PCR)
- Rnase1: (TS28, RT-PCR)
- Rora: (TS28, RT-PCR)
- Rps29: (TS28, RT-PCR)
- Rps4x: (TS28, RT-PCR)
- Rpsa: (TS28, RT-PCR)
- Rras (RAS oncogene related): (TS28, RT-PCR)
- Rtkn: (TS28, RT-PCR)
- Ryk: (TS28, RT-PCR)
- Scg2: (TS28, RT-PCR)
- Scg3: (TS28, RT-PCR)
- Sdf4: (TS28, RT-PCR)
- Sem1: (TS28, RT-PCR)
- Serpinb5: (TS28, RT-PCR)
- Shc3: (TS28, RT-PCR)
- Sis: (TS28, RT-PCR)
- Slc11a1: (TS28, RT-PCR)
- Slc1a1: (TS28, RT-PCR)
- Slc1a2: (TS28, RT-PCR)
- Slc23a3: (TS28, RT-PCR)
- Slc26a2: (TS28, RT-PCR)
- Slc2a1: (TS28, RT-PCR)
- Slc2a3 (solute carrier family 2 (facilitated glucose transporter), member 3): (TS28, RT-PCR)
- Slc2a4: (TS28, RT-PCR)
- Slc6a11 (solute carrier family 6 (neurotransmitter transporter, GABA), member 11): (TS28, RT-PCR)
- Slc6a12: (TS28, RT-PCR)
- Slc6a13: (TS28, RT-PCR)
- Slc6a9: (TS28, RT-PCR)
- Smc2: (TS28, RT-PCR)
- Sox1: (TS28, RT-PCR)
- Sox2: (TS28, RT-PCR)
- Sox4: (TS28, RT-PCR)
- Sox6: (TS28, RT-PCR)
- Sox7: (TS28, RT-PCR)
- Sox8 (SRY (sex determining region Y)-box 8): (TS28, RT-PCR)
- Sox9: (TS28, RT-PCR)
- Sqle: (TS28, RT-PCR)
- Sqstm1: (TS28, RT-PCR)
- Src: (TS28, RT-PCR)
- Srms: (TS28, RT-PCR)
- Sstr1: (TS28, RT-PCR)
- Sstr2: (TS28, RT-PCR)
- Sstr3: (TS28, RT-PCR)
- Sstr4: (TS28, RT-PCR)
- St8sia1: (TS28, RT-PCR)
- Stat1: (TS28, RT-PCR)
- Stat3: (TS28, RT-PCR)
- Stat5a: (TS28, RT-PCR)
- Stat5b: (TS28, RT-PCR)
- Tac2: (TS28, RT-PCR)
- Tank: (TS28, RT-PCR)
- Tbxa2r: (TS28, RT-PCR)
- Tfb2m (transcription factor B2, mitochondrial): (TS28, RT-PCR)
- Tff3: (TS28, RT-PCR)
- Tgfa: (TS28, RT-PCR)
- Tjp1: (TS28, RT-PCR)
- Tkt: (TS28, RT-PCR)
- Tmpo: (TS28, RT-PCR)
- Tnf: (TS28, RT-PCR)
- Tnfrsf8: (TS28, RT-PCR)
- Trac: (TS28, RT-PCR)
- Trbv14: (TS28, RT-PCR)
- Trp53: (TS28, RT-PCR)
- Tsg101: (TS28, RT-PCR)
- Tubb2a: (TS28, RT-PCR)
- Tubb4a: (TS28, RT-PCR)
- Tubb5: (TS28, RT-PCR)
- Ube2h: (TS28, RT-PCR)
- Usp10: (TS28, RT-PCR)
- Usp17la: (TS28, RT-PCR)
- Utrn: (TS28, RT-PCR)
- Vcl: (TS28, RT-PCR)
- Vegfa: (TS28, RT-PCR)
- Vegfb: (TS28, RT-PCR)
- Vil1: (TS28, RT-PCR)
- Vip: (TS28, RT-PCR)
- Vps35: (TS28, RT-PCR)
- Wnt1: (TS28, RT-PCR)
- Wnt11: (TS28, RT-PCR)
- Wnt3: (TS28, RT-PCR)
- Wnt5a (WNT family member 5A): (TS28, RT-PCR)
- Wnt5b: (TS28, RT-PCR)
- Xiap (X-linked inhibitor of apoptosis): (TS28, RT-PCR)
- Xrcc1: (TS28, RT-PCR)
- Ywhah: (TS28, RT-PCR)
- Ywhaq: (TS28, RT-PCR)
- Ywhaz: (TS28, RT-PCR)
- Zfp354a: (TS28, RT-PCR)
- Zfp36: (TS28, RT-PCR)
- Zfp36l1: (TS28, RT-PCR)
- Zrsr2: (TS28, RT-PCR)

Identifier: EMAPA:35140
Parent terms: part of cecum
